Organism: Mus musculus
Source: Gene Ontology annotations
Aspect: biological process
Evidence codes: IDA direct assay; IEA electronic annotation; IGI genetic interaction; IMP mutant phenotype; ISO sequence orthology; ISS sequence or structural similarity; TAS traceable author statement

Genes annotated directly (62):
- Areg (amphiregulin): involved in, ISO; IEA
- Axin2 (axin 2): acts upstream of or within, IMP (negatively regulates osteoblast differentiation) PMID:15790973
- Bambi (BMP and activin membrane-bound inhibitor): acts upstream of, ISO
- Chrd (chordin): acts upstream of or within, IDA PMID:15780974 | involved in, IEA; ISO
- Cited1 (Cbp/p300-interacting transactivator with Glu/Asp-rich carboxy-terminal domain 1): involved in, IMP PMID:18187554
- Crim1 (cysteine rich transmembrane BMP regulator 1): acts upstream of, ISO
- Dlk1 (delta like non-canonical Notch ligand 1): involved in, ISO (negatively regulates osteoblast differentiation)
- Erfe (erythroferrone): involved in, IMP PMID:34002695
- Fndc3b (fibronectin type III domain containing 3B): acts upstream of or within, IMP PMID:20493170
- Grem1 (gremlin 1, DAN family BMP antagonist): acts upstream of or within, ISO | involved in, ISS; IEA; ISO
- Hand2 (heart and neural crest derivatives expressed 2): acts upstream of or within, IDA PMID:19144722; IMP (negatively regulates osteoblast differentiation) PMID:19144722
- Hdac4 (histone deacetylase 4): acts upstream of or within, IMP (negatively regulates osteoblast differentiation) PMID:15990875
- Hdac5 (histone deacetylase 5): acts upstream of or within, IMP (negatively regulates osteoblast differentiation) PMID:15990875
- Hoxa2 (homeobox A2): acts upstream of or within, IDA PMID:21324897
- Id1 (inhibitor of DNA binding 1, HLH protein): acts upstream of or within, IGI with Gdf2 PMID:15161906
- Id2 (inhibitor of DNA binding 2): acts upstream of or within, IGI with Gdf2 PMID:15246553
- Id3 (inhibitor of DNA binding 3): acts upstream of or within, IGI with Gdf2 PMID:15161906
- Igfbp2 (insulin-like growth factor binding protein 2): acts upstream of or within, ISO
- Igfbp5 (insulin-like growth factor binding protein 5): acts upstream of or within, IGI with Akt1 PMID:19208758; IGI with Bmp2 PMID:19208758
- Ipo7 (importin 7): involved in, IMP PMID:35922041
- Limd1 (LIM domains containing 1): involved in, IMP PMID:18657804
- Men1 (multiple endocrine neoplasia 1): acts upstream of or within, IDA PMID:15150273; IGI with Jund PMID:15563473; ISO
- Mir133a-1 (microRNA 133a-1): acts upstream of or within, IDA PMID:21628588
- Mir133a-2 (microRNA 133a-2): acts upstream of or within, IDA PMID:21628588
- Mir135a-1 (microRNA 135a-1): acts upstream of or within, IDA PMID:21628588
- Mir137 (microRNA 137): acts upstream of or within, IDA PMID:21628588
- Mir204 (microRNA 204): acts upstream of or within, IDA PMID:21628588
- Mir205 (microRNA 205): acts upstream of or within, IDA PMID:21628588
- Mir214 (microRNA 214): acts upstream of or within, IMP PMID:20534588
- Mir217 (microRNA 217): acts upstream of or within, IDA PMID:21628588
- Mir23a (microRNA 23a): acts upstream of or within, IDA PMID:21628588
- Mir30c-1 (microRNA 30c-1): acts upstream of or within, IDA PMID:21628588
- Mir30c-2 (microRNA 30c-2): acts upstream of or within, IDA PMID:21628588
- Mir338 (microRNA 338): acts upstream of or within, IDA PMID:21628588
- Nbr1 (NBR1, autophagy cargo receptor): involved in, IMP PMID:20616007
- Nfatc1 (nuclear factor of activated T cells, cytoplasmic, calcineurin dependent 1): acts upstream of or within, IDA PMID:19463978
- Noct (nocturnin): involved in, IMP PMID:20498072
- Notch1 (notch 1): involved in, IMP PMID:19695258
- Ostn (osteocrin): acts upstream of or within, IDA PMID:14523025
- Pparg (peroxisome proliferator activated receptor gamma): acts upstream of, ISO
- Ptprb (protein tyrosine phosphatase receptor type B): acts upstream of or within, ISO
- Ranbp3l (RAN binding protein 3-like): involved in, IMP PMID:25755279
- Riox1 (ribosomal oxygenase 1): involved in, IMP PMID:19927124
- Rorb (RAR-related orphan receptor beta): involved in, IDA PMID:22189870
- Sema4d (sema domain, immunoglobulin domain (Ig), transmembrane domain (TM) and short cytoplasmic domain, (semaphorin) 4D): involved in, IMP PMID:22019888
- Sfrp1 (secreted frizzled-related protein 1): acts upstream of or within, IMP PMID:14976225
- Ski (ski proto-oncogene): involved in, ISS; ISO; IEA
- Smad3 (SMAD family member 3): acts upstream of or within, IGI with Men1 PMID:15150273
- Sox2 (SRY (sex determining region Y)-box 2): acts upstream of or within, IDA (negatively regulates osteoblast differentiation) PMID:15781477
- Sox9 (SRY (sex determining region Y)-box 9): involved in, IMP PMID:22421045; IDA PMID:31121357; IDA PMID:32103177
- Tmem53 (transmembrane protein 53): involved in, IMP PMID:33824347
- Tmem64 (transmembrane protein 64): involved in, IMP PMID:25979161
- Tnf (tumor necrosis factor): involved in, IDA PMID:21689636
- Tnfaip6 (tumor necrosis factor alpha induced protein 6): involved in, ISS; IEA; ISO
- Tob1 (transducer of ErbB-2.1): acts upstream of or within, IMP PMID:11163184
- Trpm4 (transient receptor potential cation channel, subfamily M, member 4): involved in, ISS; ISO
- Twist1 (twist basic helix-loop-helix transcription factor 1): acts upstream of or within, IDA PMID:15030764 | involved in, IEA; ISO
- Twist2 (twist basic helix-loop-helix transcription factor 2): acts upstream of or within, IMP PMID:15030764 | involved in, ISS; IEA; ISO
- Twsg1 (twisted gastrulation BMP signaling modulator 1): acts upstream of or within, IDA PMID:15780974
- Ucma (upper zone of growth plate and cartilage matrix associated): acts upstream of or within, IDA (negatively regulates osteoblast differentiation) PMID:18156182
- Vegfc (vascular endothelial growth factor C): involved in, IDA PMID:26934950
- Zfp932 (zinc finger protein 932): involved in, TAS PMID:22391310

Genes annotated directly: involved in, IEA; ISO (8):
Cdk6, Fgf23, Gsk3b, Hdac7, Lrp5, Nog, Ptch1, Smad6

Genes annotated directly: involved in, ISO (6):
Smurf1, Ahr, Fgfr1, Hdac8, Pten, Tmem18

GO term: negative regulation of osteoblast differentiation
Any process that stops, prevents, or reduces the frequency, rate or extent of osteoblast differentiation.
Identifier: GO:0045668
Synonyms: down regulation of osteoblast differentiation; down-regulation of osteoblast differentiation; downregulation of osteoblast differentiation
Parent terms: is a negative regulation of cell differentiation; is a regulation of osteoblast differentiation
Regulates: negatively regulates osteoblast differentiation
